Organism: Homo sapiens
Source: DSigDB
Evidence: PubChem bioassay activity

Targets (1):
- EHMT2 (euchromatic histone lysine methyltransferase 2): Potency 14.1254 uM

Compound: salubrinal
